Set: Cystic adenomatoid malformation of lung
Species: Homo sapiens
Database: Enrichr library Rare Diseases AutoRIF ARCHS4 Predictions
Set type: genes associated with a disease
Resource: https://amp.pharm.mssm.edu/geneshot/

Genes (200):
ABL1, ACTN4, ADAM9, ADCY6, AKT1, ALS2CL, ANKRD52, APLP2, ARHGAP35, ARHGEF16, ARHGEF34P, ARHGEF5, ATP1A1, ATP8B1, ATRN, B3GNT3, BAIAP2L1, BCAR1, BLTP2, C1orf116, CANT1, CAPN1, CAPN2, CAPN5, CAST,
CBLC, CCDC68, CD151, CDC42BPB, CDC42BPG, CDC42EP5, CDH17, CDX1, CEP170B, CGN, CHPF, CLDN4, CLDN7, CLRN3, CNOT12, COL16A1, CTNNA1, CTNND1, DAB2IP, DAG1, DNM2, DOCK1, DSG2, DSP, EIF4G1,
ELF3, ELMO3, ENTPD8, EPAS1, EPCAM, EPS8L2, EPS8L3, ERF, EXT2, F11R, FAM120A, FAM3D, FCGBP, FERMT1, FKBP9, FLNB, FUT3, FXYD3, GALNT3, GANAB, GBF1, GCN1, GIPC1, GNA11, GNG12,
GPA33, GPR107, GTF3C1, GUCY2C, HDLBP, HSD11B2, HUWE1, ICMT, INF2, IRF6, ITGB1, ITPR3, JUP, KDELR2, KDM5C, KIAA1671, KIF1C, KIRREL1, KLF5, KRT20, LAD1, LAMB1, LAMB2, LAMC1, LASP1,
LGALS3BP, LGALS4, LIMA1, LMNA, LMO7, LRP5, LRRC59, LSR, MALL, MAOA, MGAT4B, MINK1, MISP, MLEC, MOGS, MPRIP, MST1R, MUC13, MYH14, MYH9, MYO1B, MYO1C, MYO1D, MYO5B, MYOF,
NBL1, NDST1, NFE2L1, NHSL3, NIBAN2, NOMO1, NOP9, NUMA1, OSBP, OSMR, P4HB, PARVA, PCDH1, PDIA3, PERP, PHGR1, PHRF1, PKP3, PLCB3, PLEKHG6, PLS1, PLXNB2, POF1B, PRR15L, PRSS8,
PTK7, PTPRF, PTPRK, RAB11FIP5, RAD23B, RHOC, RRBP1, SCNN1A, SDC1, SDC4, SDCBP2, SDF4, SEC16A, SEC61A1, SERINC2, SERPINH1, SH3BP4, SH3D19, SH3PXD2A, SHC1, SLC12A4, SLC39A7, SLC4A2, SLC9A1, SMG5,
SNX33, SPINT1, SPTBN1, ST14, STK24, SUPT6H, SURF4, TANC1, TAOK2, TINAGL1, TJP1, TJP2, TJP3, TM9SF3, TMBIM1, TMEM54, TMEM63B, TPM4, TRIO, TSPAN8, UPF1, YAP1, ZC3H7B, ZDHHC5, ZNF664
